# vascular endothelial growth factor binding (GO:0038085)

Organism: Rattus norvegicus
Source: miEAA, GO Annotations indirect mature

microRNAs (1):
- rno-miR-34a-3p
